Fanconi anemia complementation group L
Mus musculus, Alliance of Genome Resources disease annotations

A Fanconi anemia that has material basis in homozygous or compound heterozygous mutation in the PHF9 gene on chromosome 2p16.

Identifier: DOID:0111082
Synonyms: FANCL; FANCL-RELATED CONDITION
Parent terms: is a autosomal recessive disease; is a Fanconi anemia
Evidence codes: IEA electronic annotation

Associated genes (1):
- Fancl (Fanconi anemia, complementation group L): implicated via orthology, IEA based on FANCL (Hsa)
